# protein phosphatase regulator activity (GO:0019888)

Organism: Danio rerio
Source: FishEnrichr library GO Molecular Function 2018
Set type: genes annotated to a Gene Ontology molecular function

Genes (29):
- ppp4r2a (protein phosphatase 4, regulatory subunit 2a)
- ppp1r15a (protein phosphatase 1, regulatory subunit 15A)
- ppp2r1ba (protein phosphatase 2, regulatory subunit A, beta a)
- ppp2r5a (protein phosphatase 2, regulatory subunit B', alpha isoform)
- ppp2r3a (protein phosphatase 2, regulatory subunit B'', alpha)
- ppp1r15b (protein phosphatase 1, regulatory subunit 15B)
- ppp1r7 (protein phosphatase 1, regulatory (inhibitor) subunit 7)
- ensab (endosulfine alpha b)
- rcan3 (regulator of calcineurin 3)
- ppp2r2d (protein phosphatase 2, regulatory subunit B, delta)
- phactr4a (phosphatase and actin regulator 4a)
- ppp2r5eb (protein phosphatase 2, regulatory subunit B', epsilon isoform b)
- ppp4r2b (protein phosphatase 4, regulatory subunit 2b)
- rcan1a (regulator of calcineurin 1a)
- ppp2r5cb (protein phosphatase 2, regulatory subunit B', gamma b)
- ppp2r5b (protein phosphatase 2, regulatory subunit B', beta)
- ppp2r5d (protein phosphatase 2, regulatory subunit B', delta)
- arpp19a (cAMP regulated phosphoprotein 19a)
- rcan2 (regulator of calcineurin 2)
- ppp2r5ea (protein phosphatase 2, regulatory subunit B', epsilon isoform a)
- arpp19b (cAMP regulated phosphoprotein 19b)
- rcan1b (regulator of calcineurin 1b)
- ppp2r1bb (protein phosphatase 2, regulatory subunit A, beta b)
- ppp2r5ca (protein phosphatase 2, regulatory subunit B', gamma a)
- ppp1r2 (protein phosphatase 1, regulatory (inhibitor) subunit 2)
- ppp2r3b (protein phosphatase 2, regulatory subunit B'', beta)
- ppp4r1l (protein phosphatase 4, regulatory subunit 1-like)
- phactr4b (phosphatase and actin regulator 4b)
- ensaa (endosulfine alpha a)
